Organism: Saccharomyces cerevisiae S288C
Source: Saccharomyces Genome Database phenotype annotations

Genes whose perturbation gives this phenotype (177):
- PLC1 (phosphatidylinositol phospholipase C): null, homozygous diploid, systematic mutation set, zinc sensitive relative to wt PMID:31836620
- DFG5: null, homozygous diploid, systematic mutation set PMID:24360837
- PEP12: null, homozygous diploid, systematic mutation set PMID:24360837
- VPS8: null, homozygous diploid, systematic mutation set PMID:24360837
- RRI1: null, heterozygous diploid, systematic mutation set PMID:24360837
- LSM1: null, homozygous diploid, systematic mutation set, zinc sensitive relative to wt PMID:31836620
- GIC1: null, homozygous diploid, systematic mutation set, zinc sensitive relative to wt PMID:31836620
- NEM1: null, homozygous diploid, systematic mutation set, zinc sensitive relative to wt PMID:31836620
- VMA3 (H(+)-transporting V0 sector ATPase subunit c): null, heterozygous diploid, systematic mutation set PMID:24360837
- VMA5: null, homozygous diploid, systematic mutation set, zinc sensitive relative to wt PMID:31836620
- VPH1: null, homozygous diploid, systematic mutation set PMID:24360837; null, homozygous diploid, systematic mutation set, zinc sensitive relative to wt PMID:31836620
- SUM1: null, homozygous diploid, systematic mutation set, zinc sensitive relative to wt PMID:31836620
- SRB8: null, homozygous diploid, systematic mutation set, zinc sensitive relative to wt PMID:31836620
- YPL261C: null, homozygous diploid, systematic mutation set, zinc sensitive relative to wt PMID:31836620
- PEP7: null, homozygous diploid, systematic mutation set PMID:24360837
- VPS51: null, homozygous diploid, systematic mutation set, zinc sensitive relative to wt PMID:31836620
- PSR1 (phosphatase): null, homozygous diploid, systematic mutation set, zinc sensitive relative to wt PMID:31836620
- SPC72: null, homozygous diploid, systematic mutation set, zinc sensitive relative to wt PMID:31836620
- RET2: null, heterozygous diploid, systematic mutation set PMID:24360837
- RGP1: null, homozygous diploid, systematic mutation set, zinc sensitive relative to wt PMID:31836620
- PHO2: null, heterozygous diploid, systematic mutation set PMID:24360837
- ALA1: null, heterozygous diploid, systematic mutation set PMID:24360837
- SIT4: null, homozygous diploid, systematic mutation set, zinc sensitive relative to wt PMID:31836620
- MON1: null, homozygous diploid, systematic mutation set PMID:24360837; null, homozygous diploid, systematic mutation set, zinc sensitive relative to wt PMID:31836620
- RTT109: null, homozygous diploid, systematic mutation set, zinc sensitive relative to wt PMID:31836620
- GID11: null, homozygous diploid, systematic mutation set, zinc sensitive relative to wt PMID:31836620
- VTC2: null, homozygous diploid, systematic mutation set, zinc sensitive relative to wt PMID:31836620
- LST8: null, heterozygous diploid, systematic mutation set PMID:24360837
- YCK3: null, heterozygous diploid, systematic mutation set PMID:24360837; null, homozygous diploid, systematic mutation set PMID:24360837
- CCZ1: null, classical genetics PMID:10407278; null, homozygous diploid, systematic mutation set PMID:24360837; null, homozygous diploid, systematic mutation set, zinc sensitive relative to wt PMID:31836620
- ARV1: null, homozygous diploid, systematic mutation set, zinc sensitive relative to wt PMID:31836620
- SWP82: null, homozygous diploid, systematic mutation set, zinc sensitive relative to wt PMID:31836620
- RPL14A (60S ribosomal protein eL14 RPL14A): null, homozygous diploid, systematic mutation set, zinc sensitive relative to wt PMID:31836620
- PTC6: null, homozygous diploid, systematic mutation set, zinc sensitive relative to wt PMID:31836620
- REG1: null, homozygous diploid, systematic mutation set, zinc sensitive relative to wt PMID:31836620
- SLX8 (SUMO-targeted ubiquitin ligase complex subunit SLX8): null, homozygous diploid, systematic mutation set, zinc sensitive relative to wt PMID:31836620
- ZRC1: null, heterozygous diploid, systematic mutation set PMID:24360837; null, homozygous diploid, systematic mutation set PMID:24360837; null, homozygous diploid, systematic mutation set, zinc sensitive relative to wt PMID:31836620
- VPH2 (Vph2p): null, homozygous diploid, systematic mutation set PMID:24360837; null, homozygous diploid, systematic mutation set, zinc sensitive relative to wt PMID:31836620
- FET3: null, homozygous diploid, systematic mutation set PMID:24360837
- CCC2: null, homozygous diploid, systematic mutation set PMID:24360837
- IMA5: null, homozygous diploid, systematic mutation set, zinc sensitive relative to wt PMID:31836620
- YPR123C: null, homozygous diploid, systematic mutation set, zinc sensitive relative to wt PMID:31836620
- POL32: null, homozygous diploid, systematic mutation set, zinc sensitive relative to wt PMID:31836620
- CMD1: null, heterozygous diploid, systematic mutation set PMID:24360837
- TRM9: null, homozygous diploid, systematic mutation set PMID:24360837
- SBE22: null, heterozygous diploid, systematic mutation set PMID:24360837
- XDJ1: null, heterozygous diploid, systematic mutation set PMID:24360837
- PMP3: null, homozygous diploid, systematic mutation set, zinc sensitive relative to wt PMID:31836620
- ATG22: null, homozygous diploid, systematic mutation set, zinc sensitive relative to wt PMID:31836620
- RAV2: null, homozygous diploid, systematic mutation set PMID:24360837; null, classical genetics, elevated temperature (37°C), null mutant exhibits the Rav- phenotype, failing to grow in elevated zinc concentrations at elevated PMID:40049412
- RRF1: null, heterozygous diploid, systematic mutation set PMID:24360837
- NRK1: null, homozygous diploid, systematic mutation set, zinc sensitive relative to wt PMID:31836620
- MRP10: null, homozygous diploid, systematic mutation set, zinc sensitive relative to wt PMID:31836620
- SPC2: null, homozygous diploid, systematic mutation set PMID:24360837
- KAE1: null, heterozygous diploid, systematic mutation set PMID:24360837
- PHO87: null, homozygous diploid, systematic mutation set, zinc sensitive relative to wt PMID:31836620
- APL6: null, homozygous diploid, systematic mutation set PMID:24360837
- SRS2: null, homozygous diploid, systematic mutation set, zinc sensitive relative to wt PMID:31836620
- DUN1: null, homozygous diploid, systematic mutation set, zinc sensitive relative to wt PMID:31836620
- YDR203W: null, homozygous diploid, systematic mutation set PMID:24360837; null, homozygous diploid, systematic mutation set, zinc sensitive relative to wt PMID:31836620
- YPR170C: null, homozygous diploid, systematic mutation set PMID:24360837
- YMR265C (uncharacterized protein): null, homozygous diploid, systematic mutation set, zinc sensitive relative to wt PMID:31836620
- ISF1: null, heterozygous diploid, systematic mutation set PMID:24360837
- PHO85: null, homozygous diploid, systematic mutation set, zinc sensitive relative to wt PMID:31836620
- DHH1 (DExD/H-box ATP-dependent RNA helicase DHH1): null, homozygous diploid, systematic mutation set, zinc sensitive relative to wt PMID:31836620
- HXT1 (hexose transporter HXT1): null, homozygous diploid, systematic mutation set, zinc sensitive relative to wt PMID:31836620
- OLE1: null, heterozygous diploid, systematic mutation set PMID:24360837
- YHR112C (putative cystathionine beta-lyase): null, homozygous diploid, systematic mutation set, zinc sensitive relative to wt PMID:31836620
- GET3: null, homozygous diploid, systematic mutation set, zinc sensitive relative to wt PMID:31836620
- VMA4: null, heterozygous diploid, systematic mutation set PMID:24360837
- GGA2 (phosphatidylinositol 4-phosphate-binding protein): null, homozygous diploid, systematic mutation set, zinc sensitive relative to wt PMID:31836620
- MTC6: null, homozygous diploid, systematic mutation set, zinc sensitive relative to wt PMID:31836620
- CUE1 (Cue1p): null, homozygous diploid, systematic mutation set, zinc sensitive relative to wt PMID:31836620
- DID2: null, homozygous diploid, systematic mutation set PMID:24360837
- VMA11: null, heterozygous diploid, systematic mutation set PMID:24360837
- POP2: null, homozygous diploid, systematic mutation set, zinc sensitive relative to wt PMID:31836620
- CTK1: null, homozygous diploid, systematic mutation set, zinc sensitive relative to wt PMID:31836620
- NUC1 (ribonuclease): null, homozygous diploid, systematic mutation set, zinc sensitive relative to wt PMID:31836620
- EMC1: null, homozygous diploid, systematic mutation set, zinc sensitive relative to wt PMID:31836620
- YDR269C: null, homozygous diploid, systematic mutation set PMID:24360837
- VPS45: null, homozygous diploid, systematic mutation set, zinc sensitive relative to wt PMID:31836620
- APE4: null, homozygous diploid, systematic mutation set, zinc sensitive relative to wt PMID:31836620
- YKL118W: null, homozygous diploid, systematic mutation set PMID:24360837
- ARO1: null, homozygous diploid, systematic mutation set, zinc sensitive relative to wt PMID:31836620
- RPL16B: null, homozygous diploid, systematic mutation set, zinc sensitive relative to wt PMID:31836620
- PHO4: null, heterozygous diploid, systematic mutation set PMID:24360837
- LEM3 (Lem3p): null, homozygous diploid, systematic mutation set, zinc sensitive relative to wt PMID:31836620
- SAM50: null, heterozygous diploid, systematic mutation set PMID:24360837
- VPS35: null, homozygous diploid, systematic mutation set, zinc sensitive relative to wt PMID:31836620
- APM3: null, homozygous diploid, systematic mutation set PMID:24360837
- VPS9: null, homozygous diploid, systematic mutation set PMID:24360837
- GCN2: null, homozygous diploid, systematic mutation set, zinc sensitive relative to wt PMID:31836620
- VPS60: null, homozygous diploid, systematic mutation set PMID:24360837
- ARP5: null, homozygous diploid, systematic mutation set, zinc sensitive relative to wt PMID:31836620
- SND1 (Snd1p): null, homozygous diploid, systematic mutation set, zinc sensitive relative to wt PMID:31836620
- SPS18: null, homozygous diploid, systematic mutation set, zinc sensitive relative to wt PMID:31836620
- HFI1: null, homozygous diploid, systematic mutation set, zinc sensitive relative to wt PMID:31836620
- SYS1: null, homozygous diploid, systematic mutation set, zinc sensitive relative to wt PMID:31836620
- RTT106: null, large-scale survey PMID:10407277
- SNF7: null, heterozygous diploid, systematic mutation set PMID:24360837
- TUS1: null, homozygous diploid, systematic mutation set, zinc sensitive relative to wt PMID:31836620
- AFT1 (DNA-binding transcription factor AFT1): null, homozygous diploid, systematic mutation set, zinc sensitive relative to wt PMID:31836620
- SRF1: null, homozygous diploid, systematic mutation set, zinc sensitive relative to wt PMID:31836620
- VTC4: null, homozygous diploid, systematic mutation set, zinc sensitive relative to wt PMID:31836620
- DBF2: null, homozygous diploid, systematic mutation set, zinc sensitive relative to wt PMID:31836620
- VPS33: null, homozygous diploid, systematic mutation set, zinc sensitive relative to wt PMID:31836620
- YCL007C: null, homozygous diploid, systematic mutation set, zinc sensitive relative to wt PMID:31836620
- RER1: null, homozygous diploid, systematic mutation set, zinc sensitive relative to wt PMID:31836620
- PPQ1: null, homozygous diploid, systematic mutation set PMID:24360837
- GOS1: null, homozygous diploid, systematic mutation set, zinc sensitive relative to wt PMID:31836620
- VPS24: null, homozygous diploid, systematic mutation set PMID:24360837
- VPS27: null, homozygous diploid, systematic mutation set PMID:24360837
- BNI1: null, homozygous diploid, systematic mutation set, zinc sensitive relative to wt PMID:31836620
- YPT6: null, homozygous diploid, systematic mutation set, zinc sensitive relative to wt PMID:31836620
- YPT7: null, homozygous diploid, systematic mutation set PMID:24360837
- VMA1: null, heterozygous diploid, systematic mutation set PMID:24360837
- YNR005C: null, homozygous diploid, systematic mutation set PMID:24360837
- GCS1: null, homozygous diploid, systematic mutation set PMID:24360837
- VPS3: null, homozygous diploid, systematic mutation set PMID:24360837
- STB5: null, homozygous diploid, systematic mutation set, zinc sensitive relative to wt PMID:31836620
- NSL1: null, heterozygous diploid, systematic mutation set PMID:24360837
- IMP21: null, homozygous diploid, systematic mutation set, zinc sensitive relative to wt PMID:31836620
- VMA7: null, heterozygous diploid, systematic mutation set PMID:24360837
- OPI8: null, homozygous diploid, systematic mutation set PMID:24360837
- SEC26: null, heterozygous diploid, systematic mutation set PMID:24360837
- COP1: null, heterozygous diploid, systematic mutation set PMID:24360837
- SEC22: null, homozygous diploid, systematic mutation set, zinc sensitive relative to wt PMID:31836620
- ADE57: null, homozygous diploid, systematic mutation set, zinc sensitive relative to wt PMID:31836620
- YJL211C: null, homozygous diploid, systematic mutation set, zinc sensitive relative to wt PMID:31836620
- VTC5: null, homozygous diploid, systematic mutation set, zinc sensitive relative to wt PMID:31836620
- APS3: null, homozygous diploid, systematic mutation set PMID:24360837; null, homozygous diploid, systematic mutation set, zinc sensitive relative to wt PMID:31836620
- DID4: null, homozygous diploid, systematic mutation set PMID:24360837
- TOM5: null, homozygous diploid, systematic mutation set, zinc sensitive relative to wt PMID:31836620
- DEG1: null, homozygous diploid, systematic mutation set, zinc sensitive relative to wt PMID:31836620
- YDL041W: null, homozygous diploid, systematic mutation set, zinc sensitive relative to wt PMID:31836620
- VMA8: null, homozygous diploid, systematic mutation set PMID:24360837
- MDJ1: null, homozygous diploid, systematic mutation set, zinc sensitive relative to wt PMID:31836620
- VMA6: null, heterozygous diploid, systematic mutation set PMID:24360837
- ARO7: null, homozygous diploid, systematic mutation set, zinc sensitive relative to wt PMID:31836620
- SEC31: null, heterozygous diploid, systematic mutation set PMID:24360837
- MYG1 (Myg1p): null, homozygous diploid, systematic mutation set PMID:24360837
- PHO90: null, homozygous diploid, systematic mutation set, zinc sensitive relative to wt PMID:31836620
- PTC7: null, homozygous diploid, systematic mutation set, zinc sensitive relative to wt PMID:31836620
- YLR232W: null, homozygous diploid, systematic mutation set, zinc sensitive relative to wt PMID:31836620
- SEC21: null, heterozygous diploid, systematic mutation set PMID:24360837
- NHX1 (bifunctional K:H/Na:H antiporter NHX1): null, homozygous diploid, systematic mutation set, zinc sensitive relative to wt PMID:31836620
- RCY1: null, large-scale survey PMID:10407277; null, homozygous diploid, systematic mutation set, zinc sensitive relative to wt PMID:31836620
- VPS4: null, homozygous diploid, systematic mutation set PMID:24360837
- SWI6: null, homozygous diploid, systematic mutation set, zinc sensitive relative to wt PMID:31836620
- GEF1: null, homozygous diploid, systematic mutation set PMID:24360837
- VMA2: null, heterozygous diploid, systematic mutation set PMID:24360837; null, homozygous diploid, systematic mutation set PMID:24360837; null, homozygous diploid, systematic mutation set, zinc sensitive relative to wt PMID:31836620
- YML122C: null, heterozygous diploid, systematic mutation set PMID:24360837
- APL5: null, homozygous diploid, systematic mutation set PMID:24360837
- YDR417C: null, homozygous diploid, systematic mutation set, zinc sensitive relative to wt PMID:31836620
- RET3: null, heterozygous diploid, systematic mutation set PMID:24360837
- VMA16: null, heterozygous diploid, systematic mutation set PMID:24360837; null, homozygous diploid, systematic mutation set, zinc sensitive relative to wt PMID:31836620
- YJL218W: null, homozygous diploid, systematic mutation set, zinc sensitive relative to wt PMID:31836620
- VAM7: null, homozygous diploid, systematic mutation set, zinc sensitive relative to wt PMID:31836620
- OST3: null, homozygous diploid, systematic mutation set PMID:24360837
- TRR2: null, homozygous diploid, systematic mutation set, zinc sensitive relative to wt PMID:31836620
- PHO84: null, heterozygous diploid, systematic mutation set PMID:24360837
- VMA21: null, homozygous diploid, systematic mutation set PMID:24360837; null, homozygous diploid, systematic mutation set, zinc sensitive relative to wt PMID:31836620
- RAV1: null, homozygous diploid, systematic mutation set PMID:24360837
- PAT1: null, homozygous diploid, systematic mutation set, zinc sensitive relative to wt PMID:31836620
- ADE12: null, homozygous diploid, systematic mutation set, zinc sensitive relative to wt PMID:31836620
- YPR197C: null, heterozygous diploid, systematic mutation set PMID:24360837
- SEC39: null, heterozygous diploid, systematic mutation set PMID:24360837
- MMO1: null, homozygous diploid, systematic mutation set, zinc sensitive relative to wt PMID:31836620
- VPS63: null, homozygous diploid, systematic mutation set, zinc sensitive relative to wt PMID:31836620
- TFC1: null, heterozygous diploid, systematic mutation set PMID:24360837
- VMA10: null, homozygous diploid, systematic mutation set PMID:24360837
- VPS16: null, homozygous diploid, systematic mutation set, zinc sensitive relative to wt PMID:31836620
- ATS1: null, homozygous diploid, systematic mutation set, zinc sensitive relative to wt PMID:31836620
- NTG1: null, homozygous diploid, systematic mutation set, zinc sensitive relative to wt PMID:31836620
- YGL108C (uncharacterized protein): null, heterozygous diploid, systematic mutation set PMID:24360837
- CSM1: null, homozygous diploid, systematic mutation set, zinc sensitive relative to wt PMID:31836620
- GCN1: null, homozygous diploid, systematic mutation set, zinc sensitive relative to wt PMID:31836620

Phenotype: resistance to chemicals: decreased (zinc dichloride)
Parent terms: is a resistance to chemicals: decreased
